Organism: Homo sapiens
Source: Enrichr library ENCODE TF ChIP-seq 2015
Set type: target genes near binding peaks of a transcription factor in ChIP experiments
Resource: http://genome.ucsc.edu/ENCODE/downloads.html

Genes (192):
ABT1, ACTRT3, ADAT2, AGBL5, AHDC1, ALOXE3, ANG, ANGEL2, API5, ARNT, B3GNT1, C1orf35, CACNA2D4, CCDC107, CDC123, CDIN1, CDKL4, CFAP210, CFAP418, CGB1, CGB2, CMPK1, CNST, COPB2, CTH,
CYB561A3, CYB5D2, DAGLB, DCAF16, DCP2, DDA1, DPP9, DYM, ENSA, EPCIP-AS1, ERCC1, EXD3, FAM220A, FDPS, FEM1A, FMC1, GABARAPL1, GABPB2, GFRA4, GSTA4, GSTM2, H4C8, HCG11, HDGFL2, HES7,
HIRA, HKDC1, HMGN2, HMGN4, HNRNPA1L2, HNRNPK, HPRT1, HSPA6, ILF2, KCNN4, KNL1, LASP1, LINC00324, LINC00921, LOC100129196, LOC100233209, LOC100270746, LOC100616530, LOC388692, LOC643770, LOC644714, LRRC47, LRTOMT, LTA4H, LUC7L2,
MDM2, MDM4, MED16, METTL22, METTL26, MIR3675, MIR3676, MIR3936HG, MIR4521, MIR4658, MIR760, MRGBP, MRPL40, MVB12A, MYNN, NCAPG, NCOA7, NDUFS7, NIPA2, NOXA1, NUDT13, NUDT5, NUMA1, NUP85, PAICS,
PAMR1, PARP2, PAXBP1, PAXX, PCED1B, PDPK1, PEX3, PHOSPHO2, PHOSPHO2-KLHL23, PLEKHG2, PLXDC1, POLG, POLR1B, POLR3E, PPAT, PPP6R3, PRMT5, PSMB3, RAB11A, RAC1, RAD50, RMI1, RMRP, RNASE4, RNU6ATAC,
RPPH1, RPS29, RRP1, SACM1L, SARAF, SARM1, SDHAF4, SEC61G, SEC63, SHF, SLC22A5, SLC25A44, SLC25A53, SLC27A4, SMARCC2, SMIM20, SMIM8, SMU1, SNAR-A10, SNAR-A11, SNAR-A14, SNAR-A3, SNAR-A4, SNAR-A5, SNAR-A6,
SNAR-A7, SNAR-A8, SNAR-A9, SNAR-B1, SNAR-B2, SNAR-C3, SNAR-D, SNAR-G1, SNAR-G2, SNAR-H, SNAR-I, SORD, SPRYD3, STK40, SUZ12, SYCP2L, TCF3, TENT2, TFB2M, THY1, TIA1, TMEM138, TMEM177, TMEM259, TRAPPC14,
TTI2, VPREB3, VTRNA1-1, VTRNA1-2, VTRNA1-3, VTRNA2-1, WBP4, ZBTB5, ZBTB6, ZFAND1, ZNF346, ZNF628, ZNF70, ZNF764, ZNF79, ZNF93, ZZEF1

Gene set: POLR3A K562 hg19
